GO term: enkephalin processing
Species: Mus musculus
Database: Gene Ontology annotations
Description: The formation of mature enkephalin, a pentapeptide hormone involved in regulating pain and nociception in the body by proteolytic processing of enkephalin propeptide.
Identifier: GO:0034230
Synonyms: enkephalin formation; peptide enkephalin formation; peptide enkephalin processing
Parent terms: is a peptide hormone processing
Aspect: biological process
Evidence codes: IDA direct assay; ISO sequence orthology; ISS sequence or structural similarity

Genes annotated directly (3):
- Cpe (carboxypeptidase E): involved in, ISO
- Ctsl (cathepsin L): involved in, ISS
- Pcsk2 (proprotein convertase subtilisin/kexin type 2): involved in, IDA PMID:8262946
